C21orf91 (Homo sapiens): relations recorded in MSigDB transcription factor motif sets

C21orf91 has its expression controlled by FOXO4; MYC; SOX5; SRY.